YD-15
Homo sapiens, Enrichr library DepMap CRISPR GeneDependency CellLines 2023

Set type: genes whose CRISPR knockout reduces the fitness of a cancer cell line
Resource: https://depmap.org/

Genes (411):
USE1, SHLD2, CASC3, CUL2, AARS2, VPS29, BRAT1, PDHX, UFC1, UBA5, USP32, NCOR1, TRIO, RAB10, UBE2Z, ALG12, FASN, RAB6A, SLC25A46, LSM12, ARHGEF7, RGP1, SLC7A1, STX4, ADAT3,
MRPS28, FURIN, ASCC3, MED23, CAT, TMEM165, EHF, PNKP, WDR26, OR4D9, EMC1, HAPLN2, TRAF2, EIF3K, ZNF638, PCM1, CCDC137, ALG6, FBLIM1, MED25, PNISR, ABTB2, F2, ABRAXAS1, AP3B1,
GART, SLCO4A1, SLC35B2, MUC20, CKAP2L, CHTF8, CCNC, UBE2V1, PRKAA1, COMMD8, ESCO2, MED16, UBIAD1, SHC1, ATP6V0E1, TRAPPC2L, RPP25L, JUNB, PFAS, TMSB10, CARM1, XRCC2, UFL1, UGP2, PFDN4,
ATXN2L, ATXN10, SLC22A17, SEC62, NUTM2A, DNAJB6, MEN1, TECR, CXXC1, MSL1, OST4, SLC3A2, PDCD5, CDC42SE1, SPAG5, SPMAP1, LEMD2, PGM3, FBXO3, PCNX3, PIGL, POLR2M, CD151, CAPRIN1, ARF1,
AQP7, GATB, MPDU1, METTL1, ANXA8L1, CMIP, MOGS, DPY30, XRCC4, NSUN5, TFAP4, RHOA, ORC3, INPP5K, LRRC37B, KLF5, POLR1G, DCPS, SMPD1, KRTCAP2, SIGLEC11, BTAF1, HNRNPA1L2, RCC1L, STK11,
PRAMEF20, TAF1D, SLC7A5, TCP11L1, MRPS25, PDCL3, FANCM, SLC20A1, PRRC2A, HSD17B10, ZBTB7A, LLPH, KMT2A, EXOC4, DICER1, PARL, ZNHIT1, PIK3CA, MRPL22, QRSL1, BRD2, ZC3H3, GMNN, ALG3, SDHB,
NR2C2AP, TRIM54, SAFB, SLC4A7, RTRAF, MARCHF5, NCOA4, FAM50A, POTEH, SLC1A2, MRPL46, UNC45A, MLX, DPH6, TEAD1, ITGB1, CD44, CREBBP, CHTOP, EGFR, MED24, STAMBP, PHF12, RARS2, RPRD1B,
GPATCH1, DPM3, RELA, ELOF1, LCMT1, MRPS35, GPATCH8, POLQ, UTP14A, ALG9, DDA1, TIPARP, DOLPP1, DOT1L, SETD1B, BAZ1B, PDCD6, TOR2A, CCDC6, MRPS18B, SYNCRIP, CTC1, STN1, OR7G3, MRPL18,
DUXA, ENO1, PSMG1, SNX17, CIAO2A, IDH3A, CWC25, FOSL1, DRAP1, TSEN34, UBE2H, ICE2, MRPL12, MRPL51, RABIF, MED15, LGALS9, VPS52, CAD, SOS1, USP17L10, ADAT2, TPRKB, GOLGA8M, GPAT2,
SPINT2, MED10, OR7C2, HAPSTR1, AIFM1, SLF1, TBL1XR1, PTK2, MRPL11, EARS2, ELF5, C11orf91, ANKRD49, DDN, REV3L, MMADHC, VPS16, CEBPD, STXBP3, PRDX2, MRPS18C, KDM8, KRTAP9-6, EHMT2, ZSWIM8,
RMI2, NSMCE2, FAAP24, ZNF593, ZNF468, TUFM, TP63, WDR73, HMGN1, RNF40, CDK6, NISCH, YIPF6, RPRD2, PRB2, MBTD1, GOLGA8N, YAP1, GGNBP2, OCLN, ADSS2, NSRP1, DOLK, TRMT10C, HID1,
TGIF1, FIS1, GNPNAT1, RAD51B, USP17L13, EIF3L, TNNT2, PLEKHM1, QSER1, USF2, GFM1, UBA6, TCF7, MARK2, DDX19A, GOLGA6B, DERL2, TBC1D28, MRPL14, TRMT61A, WASHC2C, RIPK3, HIKESHI, HJV, SSBP3,
STT3A, POM121, NACA2, VPS54, ALG8, EIPR1, MRE11, TEN1, KRTAP5-1, CEP131, SSBP1, VPS39, UFM1, ATAD5, VPS36, CCDC51, COG4, SNRNP48, LARS2, BRAP, SAP130, MRPL23, DCTN1, OR1E2, PRRG4,
GPR37L1, RPIA, MRPS27, GTF3C6, C18ORF21, ZNF506, EIF4H, TBC1D10C, NSMCE1, PKN2, CD59, TSLIG3B, UAP1, RAB7A, MRPL28, RFK, TNPO1, COG2, PMVK, MGAT1, EHBP1L1, SLC29A2, PIGC, HARS2, SPATA31A7,
PMM2, GET1, IPPK, CHD8, CCDC73, FPGS, CRK, MRPS7, PPA2, AMY2A, HSF1, PRCC, KAT7, ACSL3, ASH2L, SCYL1, CSDE1, VCL, TUBB4B, KRTAP4-9, DSCC1, UNC50, SLC35A2, WDR4, MRPL20,
FAM120A, ILK, TRIR, MED7, MIX23, CPAMD8, VEZT, SPTSSA, NASP, CHTF18, IL1R1, MRPL16, FAM89B, HNRNPR, TRIM43, ITGA3, MED19, ODR4, DPM2, SPINT1, ZFC3H1, UFSP2, ALG10, ICMT, UMPS,
EFR3A, BRI3, MAPRE1, KATNB1, MTHFD1, KRTAP5-3, WAC, DPM1, ALG5, LIMD2, PI4KB
